systemic lupus erythematosus
Mus musculus, Alliance of Genome Resources disease annotations

A lupus erythematosus that is an inflammation of connective tissue marked by skin rashes, joint pain and swelling, inflammation of the kidneys and inflammation of the tissue surrounding the heart.

Identifier: DOID:9074
Synonyms: disseminated lupus erythematosus; Libman Sacks disease; lupus erythematosus disseminatus; SLE; SLEH1; SLE - systemic lupus erythematosus
Parent terms: is a connective tissue disease; is a lupus erythematosus; is a Inflammation
Child terms with annotated genes: lupus nephritis (36)
Evidence codes: IEA electronic annotation; TAS traceable author statement

Associated genes (145):
- Il21r (interleukin 21 receptor): implicated via orthology, IEA based on IL21R (Hsa)
- Tlr9 (toll-like receptor 9): implicated via orthology, IEA based on TLR9 (Hsa)
- Sod2 (superoxide dismutase 2, mitochondrial): implicated via orthology, IEA based on SOD2 (Hsa)
- Rxra (retinoid X receptor alpha): implicated, TAS (Rxra<tm1Krc>) PMID:21135166
- Ifih1 (interferon induced with helicase C domain 1): implicated, TAS (Ifih1<Rgsc422>) PMID:24530055
- Mta2 (metastasis-associated gene family, member 2): implicated, TAS (Mta2<tm1.1Yzha>) PMID:18353770
- Cd40 (CD40 antigen): implicated via orthology, IEA based on CD40 (Hsa)
- Ldlr (low density lipoprotein receptor): marker via orthology, IEA based on LDLR (Hsa)
- Ager (advanced glycosylation end product-specific receptor): implicated via orthology, IEA based on AGER (Hsa)
- Adamts13 (ADAM metallopeptidase with thrombospondin type 1 motif 13): marker via orthology, IEA based on ADAMTS13 (Hsa)
- Esr2 (estrogen receptor 2 (beta)): marker via orthology, IEA based on ESR2 (Hsa) | implicated via orthology, IEA based on ESR2 (Hsa)
- Crp (C-reactive protein, pentraxin-related): implicated via orthology, IEA based on CRP (Hsa)
- Mki67 (antigen identified by monoclonal antibody Ki 67): marker via orthology, IEA based on MKI67 (Hsa)
- Rassf5 (Ras association (RalGDS/AF-6) domain family member 5): implicated, TAS (Rassf5<tm1Kina>) PMID:21194982
- Fcgr2b (Fc receptor, IgG, low affinity IIb): implicated, TAS (Fcgr2b<tm1Ttk>) PMID:10981970 | implicated via orthology, IEA based on FCGR2A (Hsa), FCGR2B (Hsa); IEA based on FCGR2B (Hsa) | marker via orthology, IEA based on FCGR2A (Hsa)
- Gstm3 (glutathione S-transferase, mu 3): implicated via orthology, IEA based on GSTM1 (Hsa)
- Ccl2 (C-C motif chemokine ligand 2): implicated via orthology, IEA based on CCL2 (Hsa)
- mt-Atp6 (ATP synthase 6, mitochondrial): implicated via orthology, IEA based on MT-ATP6 (Hsa)
- Selp (selectin, platelet): marker via orthology, IEA based on SELP (Hsa)
- Hspa1a (heat shock protein family A (Hsp70) member 1A): implicated via orthology, IEA based on HSPA1A (Hsa)
- P2ry12 (purinergic receptor P2Y, G-protein coupled 12): marker via orthology, IEA based on P2RY12 (Hsa)
- Dnmt1 (DNA methyltransferase 1): marker via orthology, IEA based on DNMT1 (Hsa)
- Snrpd2 (small nuclear ribonucleoprotein D2): implicated via orthology, IEA based on SNRPD2 (Hsa)
- Il1b (interleukin 1 beta): implicated via orthology, IEA based on IL1B (Hsa)
- Nat1 (N-acetyl transferase 1): implicated via orthology, IEA based on NAT2 (Hsa)
- Chaf1a (chromatin assembly factor 1, subunit A): implicated via orthology, IEA based on CHAF1A (Hsa)
- Pgf (placental growth factor): marker via orthology, IEA based on PGF (Hsa)
- Thbd (thrombomodulin): marker via orthology, IEA based on THBD (Hsa)
- Sftpd (surfactant associated protein D): marker via orthology, IEA based on SFTPD (Hsa)
- Ccl4 (C-C motif chemokine ligand 4): marker via orthology, IEA based on CCL4 (Hsa)
- Nat3 (N-acetyltransferase 3): implicated via orthology, IEA based on NAT2 (Hsa)
- Snrpd3 (small nuclear ribonucleoprotein D3): implicated via orthology, IEA based on SNRPD3 (Hsa)
- Irf5 (interferon regulatory factor 5): implicated via orthology, IEA based on IRF5 (Hsa)
- Apoa1 (apolipoprotein A-I): implicated via orthology, IEA based on APOA1 (Hsa)
- Ccl12 (C-C motif chemokine ligand 12): implicated via orthology, IEA based on CCL2 (Hsa)
- Tnfrsf1b (tumor necrosis factor receptor superfamily, member 1b): marker via orthology, IEA based on TNFRSF1B (Hsa) | implicated via orthology, IEA based on TNFRSF1B (Hsa)
- Lyn (Lyn proto-oncogene, Src family tyrosine kinase): implicated, TAS (Lyn<tm1Ard>) PMID:20512127
- Ca2 (carbonic anhydrase 2): implicated via orthology, IEA based on CA2 (Hsa)
- Tap2 (transporter 2, ATP-binding cassette, sub-family B (MDR/TAP)): implicated via orthology, IEA based on TAP2 (Hsa)
- C4a (complement C4A): implicated via orthology, IEA based on C4A (Hsa), C4B (Hsa)
- Ina (internexin neuronal intermediate filament protein, alpha): implicated via orthology, IEA based on INA (Hsa)
- Rpl12 (ribosomal protein L12): implicated via orthology, IEA based on RPL12 (Hsa)
- Tap1 (transporter 1, ATP-binding cassette, sub-family B (MDR/TAP)): implicated via orthology, IEA based on TAP1 (Hsa)
- Ifng (interferon gamma): marker via orthology, IEA based on IFNG (Hsa)
- H2-Eb1 (histocompatibility 2, class II antigen E beta): implicated via orthology, IEA based on HLA-DRB1 (Hsa)
- Tnf (tumor necrosis factor): implicated via orthology, IEA based on TNF (Hsa)
- Unc93b1 (unc-93 homolog B1, TLR signaling regulator): implicated, TAS (Unc93b1<em1Yuxz>) PMID:38831104
- Sell (selectin, lymphocyte): marker via orthology, IEA based on SELL (Hsa)
- Eln (elastin): implicated via orthology, IEA based on ELN (Hsa)
- Cfhr4 (complement factor H-related 4): implicated via orthology, IEA based on CFH (Hsa)
- Rc3h1 (RING CCCH (C3H) domains 1): implicated, TAS (Rc3h1<san>) PMID:15917799
- Vcam1 (vascular cell adhesion molecule 1): marker via orthology, IEA based on VCAM1 (Hsa)
- Ptprc (protein tyrosine phosphatase receptor type C): implicated, TAS (Ptprc<tm1Weis>) PMID:11163182
- Cr2 (complement receptor 2): implicated via orthology, IEA based on CR2 (Hsa)
- Cx3cr1 (C-X3-C motif chemokine receptor 1): marker via orthology, IEA based on CX3CR1 (Hsa)
- Cd46 (CD46 antigen, complement regulatory protein): marker via orthology, IEA based on CD46 (Hsa)
- Gstm2 (glutathione S-transferase, mu 2): implicated via orthology, IEA based on GSTM1 (Hsa)
- Ca1 (carbonic anhydrase 1): implicated via orthology, IEA based on CA1 (Hsa)
- Pld4 (phospholipase D family member 4): implicated, TAS (Pld4<thss>) PMID:30679154 | implicated via orthology, IEA based on PLD4 (Hsa)
- Cxcr2 (C-X-C motif chemokine receptor 2): marker via orthology, IEA based on CXCR2 (Hsa)
- Ccr3 (C-C motif chemokine receptor 3): marker via orthology, IEA based on CCR3 (Hsa)
- Cfh (complement component factor h): implicated via orthology, IEA based on CFH (Hsa)
- Ciita (class II transactivator): implicated via orthology, IEA based on CIITA (Hsa)
- Tab2 (TGF-beta activated kinase 1/MAP3K7 binding protein 2): marker via orthology, IEA based on TAB2 (Hsa)
- Hspd1 (heat shock protein 1 (chaperonin)): marker via orthology, IEA based on HSPD1 (Hsa)
- Pdcd1 (programmed cell death 1): implicated, TAS (Pdcd1<tm1Hon>) PMID:9796923; TAS (Pdcd1<tm1Hon>) PMID:10485649 | implicated via orthology, IEA based on PDCD1 (Hsa)
- Prf1 (perforin 1 (pore forming protein)): marker via orthology, IEA based on PRF1 (Hsa)
- Traf3ip2 (TRAF3 interacting protein 2): implicated, TAS (Traf3ip2<tm1.1Lix>) PMID:22585710
- Tfpi (tissue factor pathway inhibitor): marker via orthology, IEA based on TFPI (Hsa)
- Rpl14 (ribosomal protein L14): implicated via orthology, IEA based on RPL14 (Hsa)
- C2 (complement C2): marker via orthology, IEA based on C2 (Hsa)
- Tlr7 (toll-like receptor 7): implicated, TAS (Tlr7<em2Anu>) PMID:35477763; TAS (Tg(Tlr7)1Boll) PMID:23382559 | implicated via orthology, IEA based on TLR7 (Hsa)
- H2-Eb2 (histocompatibility 2, class II antigen E beta2): implicated via orthology, IEA based on HLA-DRB1 (Hsa)
- Mir146 (microRNA 146): marker via orthology, IEA based on MIR146A (Hsa)
- Retn (resistin): marker via orthology, IEA based on RETN (Hsa)
- Gstm1 (glutathione S-transferase, mu 1): implicated via orthology, IEA based on GSTM1 (Hsa)
- C4b (complement C4B): implicated, TAS (C4b<tm1Crr>) PMID:11067882 | implicated via orthology, IEA based on C4A (Hsa), C4B (Hsa)
- Ppp2r2b (protein phosphatase 2, regulatory subunit B, beta): marker via orthology, IEA based on PPP2R2B (Hsa)
- Stat4 (signal transducer and activator of transcription 4): implicated via orthology, IEA based on STAT4 (Hsa)
- Ctla4 (cytotoxic T-lymphocyte-associated protein 4): implicated via orthology, IEA based on CTLA4 (Hsa)
- Dnase1 (deoxyribonuclease I): implicated, TAS (Dnase1<tm2092.1Arte>) PMID:30758851 | implicated via orthology, IEA based on DNASE1 (Hsa)
- Slc11a1 (solute carrier family 11 (proton-coupled divalent metal ion transporters), member 1): implicated via orthology, IEA based on SLC11A1 (Hsa)
- Il1rn (interleukin 1 receptor antagonist): marker via orthology, IEA based on IL1RN (Hsa)
- Igh-J (immunoglobulin heavy chain, joining region): implicated, TAS (Igh-J<tm2(3H9-VDJ*)Mwg>) PMID:19017966
- Fcgr3 (Fc receptor, IgG, low affinity III): implicated via orthology, IEA based on FCGR2A (Hsa)
- Il2 (interleukin 2): implicated via orthology, IEA based on IL2 (Hsa)
- Ccr5 (C-C motif chemokine receptor 5): marker via orthology, IEA based on CCR5 (Hsa)
- Def6 (differentially expressed in FDCP 6): implicated, TAS (Def6<Gt(OST307148)Lex>) PMID:16470246
- Polb (polymerase (DNA directed), beta): implicated, TAS (Polb<tm1.1Jbsw>) PMID:24388753
- Hspa1l (heat shock protein 1-like): implicated via orthology, IEA based on HSPA1L (Hsa)
- H2-Ab1 (histocompatibility 2, class II antigen A, beta 1): implicated via orthology, IEA based on HLA-DQB1 (Hsa)
- Epor (erythropoietin receptor): implicated via orthology, IEA based on EPOR (Hsa)
- Rasgrp1 (RAS guanyl releasing protein 1): implicated, TAS (Rasgrp1<lag>) PMID:12932358
- Nod2 (nucleotide-binding oligomerization domain containing 2): implicated via orthology, IEA based on NOD2 (Hsa) | marker via orthology, IEA based on NOD2 (Hsa)
- Ptpn22 (protein tyrosine phosphatase, non-receptor type 22 (lymphoid)): implicated via orthology, IEA based on PTPN22 (Hsa)
- Mims2 (mitochondrial inner membrane scaffold 2): implicated, TAS (Mims2<em1Cya>) PMID:39000360
- Ep300 (E1A binding protein p300): implicated, TAS (Ep300<tm2Reck>) PMID:17513743
- Snrpc (U1 small nuclear ribonucleoprotein C): implicated via orthology, IEA based on SNRPC (Hsa)
- Junb (jun B proto-oncogene, AP-1 transcription factor subunit): implicated, TAS (Junb<tm3Wag>) PMID:19918056
- Mmp1a (matrix metallopeptidase 1a (interstitial collagenase)): marker via orthology, IEA based on MMP1 (Hsa)
- Tnfrsf13b (tumor necrosis factor receptor superfamily, member 13b): implicated, TAS (Tnfrsf13b<tm1Vmd>) PMID:12594954
- Mmp1b (matrix metallopeptidase 1b (interstitial collagenase)): marker via orthology, IEA based on MMP1 (Hsa)
- Il23r (interleukin 23 receptor): marker via orthology, IEA based on IL23R (Hsa)
- Prdm1 (PR domain containing 1, with ZNF domain): implicated, TAS (Prdm1<tm1Clme>) PMID:21948081
- F2 (coagulation factor II): implicated via orthology, IEA based on F2 (Hsa)
- Trex1 (three prime repair exonuclease 1): implicated via orthology, IEA based on TREX1 (Hsa)
- Blk (Blk proto-oncogene, Src family tyrosine kinase): implicated via orthology, IEA based on BLK (Hsa)
- Cyp1a1 (cytochrome P450, family 1, subfamily a, polypeptide 1): implicated via orthology, IEA based on CYP1A1 (Hsa)
- Irf8 (interferon regulatory factor 8): implicated via orthology, IEA based on IRF8 (Hsa)
- Cdkn1a (cyclin dependent kinase inhibitor 1A): implicated, TAS (Cdkn1a<tm1Led>) PMID:11970874
- Cd40lg (CD40 ligand): implicated, TAS (Tg(Igh-V-CD40lg)#Tsub) PMID:11751940 | marker via orthology, IEA based on CD40LG (Hsa)
- Lbr (lamin B receptor): implicated, TAS (Lbr<ic-J>) PMID:27483354
- Ikzf3 (IKAROS family zinc finger 3): implicated, TAS (Ikzf3<tm1Kge>) PMID:12574333; TAS (Ikzf3<tm1Kge>) PMID:9806640
- Il13 (interleukin 13): marker via orthology, IEA based on IL13 (Hsa)
- Il10 (interleukin 10): implicated via orthology, IEA based on IL10 (Hsa)
- Nat2 (N-acetyltransferase 2 (arylamine N-acetyltransferase)): implicated via orthology, IEA based on NAT2 (Hsa)
- Tab3 (TGF-beta activated kinase 1/MAP3K7 binding protein 3): marker via orthology, IEA based on TAB3 (Hsa)
- Cd80 (CD80 antigen): marker via orthology, IEA based on CD80 (Hsa)
- Tlr5 (toll-like receptor 5): implicated via orthology, IEA based on TLR5 (Hsa)
- Mbl2 (mannose-binding lectin (protein C) 2): implicated via orthology, IEA based on MBL2 (Hsa)
- Man2a1 (mannosidase 2, alpha 1): implicated, TAS (Man2a1<tm1Jxm>) PMID:11158608
- Inpp5d (inositol polyphosphate-5-phosphatase D): implicated, TAS (Inpp5d<tm1Rav>) PMID:22078222
- Fas (Fas cell surface death receptor): implicated, TAS (Fas<lpr>) PMID:309911; TAS (Fas<lpr>) PMID:762500; TAS (Fas<lpr>); 1 more | implicated via orthology, IEA based on FAS (Hsa) | marker via orthology, IEA based on FAS (Hsa)
- Ro60 (Ro60, Y RNA binding protein): implicated, TAS (Ro60<tm1Woln>) PMID:12788971
- Dnase1l3 (deoxyribonuclease 1-like 3): implicated via orthology, IEA based on DNASE1L3 (Hsa)
- Snrnp70 (small nuclear ribonucleoprotein 70 (U1)): implicated via orthology, IEA based on SNRNP70 (Hsa)
- Gstm6 (glutathione S-transferase, mu 6): implicated via orthology, IEA based on GSTM1 (Hsa)
- Fcgr4 (Fc receptor, IgG, low affinity IV): marker via orthology, IEA based on FCGR3A (Hsa) | implicated via orthology, IEA based on FCGR3A (Hsa)
- Mmd (monocyte to macrophage differentiation-associated): marker via orthology, IEA based on MMD (Hsa)
- Jak1 (Janus kinase 1): implicated, TAS (Jak1<M1Mhda>) PMID:23791841
- Pparg (peroxisome proliferator activated receptor gamma): implicated, TAS (Pparg<tm1.1Gonz>) PMID:21135166
- Il5 (interleukin 5): marker via orthology, IEA based on IL5 (Hsa)
- Clu (clusterin): marker via orthology, IEA based on CLU (Hsa)
- Klkb1 (kallikrein B, plasma 1): implicated via orthology, IEA based on KLKB1 (Hsa)
- Il21 (interleukin 21): implicated via orthology, IEA based on IL21 (Hsa)
- Tnfrsf1a (tumor necrosis factor receptor superfamily, member 1a): marker via orthology, IEA based on TNFRSF1A (Hsa)
- Cast (calpastatin): implicated via orthology, IEA based on CAST (Hsa)
- C1qa (complement component 1, q subcomponent, alpha polypeptide): implicated, TAS (C1qa<tm1Mjw>) PMID:9590289
- Gadd45a (growth arrest and DNA-damage-inducible 45 alpha): implicated, TAS (Gadd45a<tm1Ajf>) PMID:11970874
- Bank1 (B cell scaffold protein with ankyrin repeats 1): implicated via orthology, IEA based on BANK1 (Hsa)
- Vim (vimentin): implicated via orthology, IEA based on VIM (Hsa)
- C3 (complement component 3): implicated via orthology, IEA based on C3 (Hsa)
- Mir23b (microRNA 23b): marker via orthology, IEA based on MIR23B (Hsa)
- Snrpd1 (small nuclear ribonucleoprotein D1): implicated via orthology, IEA based on SNRPD1 (Hsa), Snrpd1 (Rno)
- Il17a (interleukin 17A): marker via orthology, IEA based on IL17A (Hsa)

Further genes annotated to more specific terms (12):
- Apoc3 (apolipoprotein C-III)
- Cfb (complement factor B)
- Col1a1 (collagen, type I, alpha 1)
- Csf1 (colony stimulating factor 1 (macrophage))
- Egf (epidermal growth factor)
- H2-Aa (histocompatibility 2, class II antigen A, alpha)
- Itgam (integrin alpha M)
- Mpo (myeloperoxidase)
- Nr3c1 (nuclear receptor subfamily 3, group C, member 1)
- Otub1 (OTU domain, ubiquitin aldehyde binding 1)
- Snrpe (small nuclear ribonucleoprotein E)
- Tnfrsf11b (tumor necrosis factor receptor superfamily, member 11b (osteoprotegerin))
